Gene group: Ion channels by gating mechanism (GIC)
Species: Drosophila melanogaster
Database: FlyBase gene groups
Identifier: FBgg0001881
Parent terms: subgroup of Ion channels (IC)
Child terms with annotated genes: Inorganic ion-gated ion channels (IGIC) (24); Ligand-gated ion channels (LGIC) (236); Mechanosensitive ion channel subunits (MECHO) (15); Voltage-gated ion channel subunits (VGIC) (35)

Inorganic ion-gated ion channels (IGIC) (24):
- Axs (Abnormal X segregation)
- Best1 (Bestrophin 1)
- Best2 (Bestrophin 2)
- Best3 (Bestrophin 3)
- Best4 (Bestrophin 4)
- CG10353 (uncharacterized protein)
- CG10470 (uncharacterized protein)
- CG3638 (uncharacterized protein)
- CG4704 (uncharacterized protein)
- CG6938 (uncharacterized protein)
- EMRE (Essential MCU regulator)
- Itpr (Inositol 1,4,5,-trisphosphate receptor)
- MCU (Mitochondrial calcium uniporter)
- MICU1 (Mitochondrial calcium uptake 1)
- MICU3 (Mitochondrial calcium uptake 3)
- Orai (orai)
- RyR (Ryanodine receptor)
- SK (small conductance calcium-activated potassium channel)
- slo (slowpoke)
- SLO2 (slowpoke 2)
- Stim (Stromal interaction molecule)
- subdued (subdued)
- tty (tweety)
- wwk (white walker)

Ligand-gated ion channels (LGIC) (236):
alka CG11155 CG42260 CG6927 CG8916 clumsy CngA CngB Cngl Ekar GluClalpha GluRIA GluRIB GluRIIA GluRIIB GluRIIC GluRIID GluRIIE Gr10a Gr10b Gr21a Gr22a Gr22b Gr22c Gr22d
Gr22e Gr22f Gr23a Gr28a Gr28b Gr2a Gr32a Gr33a Gr36a Gr36b Gr36c Gr39a Gr39b Gr43a Gr47a Gr47b Gr57a Gr58a Gr58b Gr58c Gr59a Gr59b Gr59c Gr59d Gr59e
Gr59f Gr5a Gr61a Gr63a Gr64a Gr64b Gr64c Gr64d Gr64e Gr64f Gr66a Gr68a Gr77a Gr85a Gr89a Gr8a Gr92a Gr93a Gr93b Gr93c Gr93d Gr94a Gr97a Gr98a Gr98b
Gr98c Gr98d Gr9a Grd Grik Grl36a Grl36b Grl40a Grl43a Grl58a Grl62a Grl62b Grl62c Grl65a GrlHz HisCl1 Ih Ir100a Ir10a Ir11a Ir20a Ir21a Ir25a Ir31a Ir40a
Ir41a Ir47a Ir48b Ir48c Ir51b Ir52a Ir52b Ir52c Ir52d Ir54a Ir56a Ir56b Ir56c Ir56d Ir60a Ir60b Ir60d Ir60e Ir62a Ir64a Ir67a Ir67b Ir67c Ir68a Ir68b
Ir75a Ir75b Ir75c Ir75d Ir76a Ir76b Ir7a Ir7b Ir7c Ir7d Ir7e Ir7f Ir7g Ir84a Ir85a Ir87a Ir8a Ir92a Ir93a Ir94a Ir94b Ir94c Ir94d Ir94e Ir94f
Ir94g Ir94h KaiR1D Lcch3 nAChRalpha1 nAChRalpha2 nAChRalpha3 nAChRalpha4 nAChRalpha5 nAChRalpha6 nAChRalpha7 nAChRbeta1 nAChRbeta2 nAChRbeta3 Nmdar1 Nmdar2 NtR Or10a Or13a Or19a Or19b Or1a Or22a Or22b Or22c
Or23a Or24a Or2a Or30a Or33a Or33b Or33c Or35a Or42a Or42b Or43a Or43b Or45a Or45b Or46a Or47a Or47b Or49a Or49b Or56a Or59a Or59b Or59c Or63a Or65a
Or65b Or65c Or67a Or67b Or67c Or67d Or69a Or71a Or74a Or7a Or82a Or83a Or83c Or85a Or85b Or85c Or85d Or85e Or85f Or88a Or92a Or94a Or94b Or98a Or98b
Or9a Orco ort OtopLa OtopLb OtopLc pHCl-1 pHCl-2 phtf Rdl SecCl

Mechanosensitive ion channel subunits (MECHO) (15):
- Tmem63 (Transmembrane protein 63)
- rpk (ripped pocket)
- Trpgamma (Transient receptor potential cation channel gamma)
- brv1 (brivido-1)
- ppk30 (pickpocket 30)
- iav (inactive)
- Pzl (Piezo-like)
- nan (nanchung)
- ppk (pickpocket)
- pain (painless)
- Piezo (piezo)
- Tmc (Transmembrane channel-like)
- nompC (no mechanoreceptor potential C)
- ppk26 (pickpocket 26)
- ppk19 (pickpocket 19)

Voltage-gated ion channel subunits (VGIC) (35):
Ca-alpha1D Ca-alpha1T Ca-beta Ca-Ma2d cac CG16868 CG17139 CG17140 ClC-a eag Elk GPHR Hk Ih KCNQ NaCP60E para porin Porin2 sei Sh Shab Shal Shaw Shawl
slo SLO2 stj stol subdued Teh1 Teh2 Teh3 Teh4 tipE
